BIOCARTA_HIF_PATHWAY
Homo sapiens, MSigDB 2026.2.Hs, BioCarta pathways

Hypoxia-Inducible Factor in the Cardiovascular System. Hypoxia (or low O2 levels) affects various pathologies. First, tissue ischemia, a variation in O2 tension caused by hypoxia/reoxygenation, can lead to endothelial cell changes. For example, long periods of ischemia result in endothelial changes, such as vascular leakage, resulting in varicose veins. In more severe situations, ischemia can lead to myocardial or cerebral infarction and retinal vessel occlusion. Of interest, HIF-1 is stabilized prior to induction of vascular endothelial growth factor (VEGF) expression during acute ischemia in the human heart. Second, pulmonary hypertension associated with chronic respiratory disorders results from persistent vasoconstriction and vascular remodeling. Third, hypoxic gradients created in enlarging solid tumors trigger expression of genes containing hypoxia response element (HRE)s such as those involved in angiogenesis. This allows subsequent delivery of O2, nutrients, and further tumor growth. Vascular remodeling is an important component to tumorigenesis; without proper blood supply, delivery of oxygen may occur by diffusion, but becomes inefficient in tumors greater than 1 mm in diameter. Short-term hypoxia can also elevate platelet numbers, while prolonged exposure may cause some degree of thrombocytopenia in response to increased levels of erythropoetin (EPO). Another disorder involving inadequate responses to hypoxia is preeclampsia, a pathology of pregnancy thought to be caused by improper differentiation of placental trophoblast cells due to poorly controlled O2 tension or improper hypoxia-inducible factor (HIF)-mediated responses. The primary molecular mechanism of gene activation during hypoxia is through HIF-1. Several genes involved in cellular differentiation are directly or indirectly regulated by hypoxia. These include EPO, LDH-A, ET-1, transferrin, transferrin receptor, VEGF, Flk-1, Flt-1, platelet-derived growth factor- (PDGF-), basic fibroblast growth factor (bFGF), and others genes affecting glycolysis. HIF-1 is a member of the basic helix-loop-helix (bHLH)-PAS family of transcription factors known to induce gene expression by binding to a ~50-bp HRE containing a core 5'-ACGTG-3' sequence. bHLH-PAS proteins heterodimerize to form transcription complexes that regulate O2 homeostasis, circadian rhythms, neurogenesis, and toxin metabolism. Three bHLH-PAS proteins in vertebrates respond to hypoxia: HIF-1 , EPAS (HIF-2 ), and HIF-3. These dimerize with ARNT (aryl hydrocarbon receptor nuclear translocator protein), ARNT-2, or ARNT-3. HIF-1 is ubiquitinated and subsequently degraded in less than 5 minutes under normoxic conditions. Although several candidate O2-sensing molecules have emerged in the literature, the molecular basis of how cells sense O2 levels is poorly characterized. pVHL, the protein product of a tumor-suppressor gene responsible for von Hippel Lindau disease, is implicated in this O2-sensing system by its association with HIF-1 , targeting it for ubiquitin-mediated degradation. Similarly, F-box-containing proteins recognize substrates of the ubiquitin ligases, targeting them for phosphorylation-dependent ubiquitination and proteosomal degradation. In addition to F-boxes, most of these proteins also contain a WD40 or a leucine-rich repeat (LLR) domain that presumably functions as a Ser/Thr binding module. A second family of proteins assisting the ubiquitin ligases share a region designated SOCS-box (originally from the suppressor of cytokine signaling proteins SOCS). Under low O2 (<5% O2) HIF-1 is stabilized leading to the formation of a functional transcription factor complex with ARNT. This complex is the master regulator of O2 homeostasis and induces a network of genes involved in angiogenesis, erythropoiesis, and glucose metabolism.

Members (15):
ARNT, ASPH, COPS5, CREB1, EDN1, EP300, EPO, HIF1A, HSP90AA1, JUN, LDHA, NOS3, P4HB, VEGFA, VHL
